embryonic foregut morphogenesis
Homo sapiens, miEAA, miRPathDB GO Biological process mature

microRNAs (17):
hsa-miR-200c-3p hsa-let-7a-3p hsa-miR-381-3p hsa-miR-29b-1-5p hsa-miR-200a-5p hsa-miR-98-3p hsa-miR-300 hsa-miR-145-5p hsa-let-7b-3p hsa-miR-624-3p hsa-miR-18a-5p hsa-miR-203a-3p hsa-miR-4666a-3p hsa-let-7f-1-3p hsa-miR-200b-3p hsa-miR-323a-3p hsa-miR-200a-3p
